Phenotype: chemical compound accumulation: increased (nicotinamide mononucleotide)
Species: Saccharomyces cerevisiae S288C
Database: Saccharomyces Genome Database phenotype annotations
Parent terms: is a chemical compound accumulation: increased

Genes whose perturbation gives this phenotype (1):
- LDH1 (triacylglycerol lipase): null, classical genetics, levulinic acid (100mM), 1.26-fold upregulation of the NAD+ intermediate nicotinamide mononucleotide in the null mutant relat PMID:40569450
